Phenotype: neurectodermal cell
Species: Danio rerio
Database: ZFIN single-gene phenotypes, by affected structure or process
Identifier: ZFA:0009080
Synonyms: neurectoderm cell
Parent terms: is a anatomical entity; is a cell
Child terms with annotated genes: interneuromast cell (2)
Aspect: zebrafish anatomy

Genes whose perturbation gives this phenotype (1):
- pes1 (pescadillo ribosomal biogenesis factor 1): (increased amount) pes<vu166/vu166> (AB) ZDB-PUB-120306-13

Further genes annotated to more specific terms (2):
nrg1, slc7a6os
